Organism: Homo sapiens
Source: ChEA3 tissue library, brain
Content: genes co-expressed with the factor in samples of this tissue

Co-expressed genes (300):
RBMY2QP, SURF6P1, RBMY2OP, RP11-510D21.2, USP9YP9, RP11-782K4.1, FKBP4P8, UNC93B8, RPL31P9, OR5F1, OR4S1, CHCHD2P1, RP11-18O11.2, RP5-905H7.6, RPL12P46, CTD-3093B17.2, IGLV10-67, RP11-864G5.8, KRTAP25-1, DEFB107A, OR5H7P, USP9YP12, IGHVII-74-1, GEMIN2P1, TRAJ41,
STSP1, TRIM60P3Y, RP11-26F2.2, OR4R2P, RP11-715F10.6, IGHV1OR15-2, RP1-21P18.1, USP9YP19, DEFB107B, ISCUP1, RP11-338N12.1, LA16C-60G3.5, MRPS18BP1, IGLV3-22, USP9YP30, IGHJ2, CTB-83J4.3, RP11-536C10.21, RBMY2EP, RP11-552J9.14, OR10R2, IGHJ1, RP4-663N10.3, CTA-21C21.1, RP11-79C23.1,
DEFB114, RAB9AP4, IGLJ6, ABCD1P3, TRAV7, ZNF970P, RP11-272J7.6, RP11-23B5.2, CH17-212P11.8, RP11-447E20.1, RP11-529O20.2, RP13-324D24.1, OR5T3, KRTAP12-4, SNRPGP7, OR4A19P, RP11-373F14.1, RP11-429G17.2, RP1-43O17.2, IGKV2D-36, RP11-373F14.2, CDY2B, IGLVI-20, RP11-433B3.1, RP1-300I2.3,
IGLVVI-22-1, RPL37P21, RAB9AP1, RAB9AP3, RP5-1004I9.2, RP5-998G20.1, USP9YP11, EIF4EBP2P1, RP1-249C1.1, RP11-448N11.3, RP1-139G21.4, GU182352.4, RP11-564H18.1, RP6-166C19.22, ELOCP30, OR5H14, MTND2P3, RP5-901A4.5, CTD-3073N11.7, IGHJ3P, IGLJ4, RP11-744J10.2, MTND1P1, IGHJ1P, IGLV3-30,
GU182360.3, RP11-586K12.7, RP11-468N14.3, GU182353.5, GU182355.5, AC005042.1, AC006499.9, AC008622.1, AC010518.2, AC011380.1, AC012363.1, AC016734.1, AC022210.1, AC026449.1, AC055866.1, AC063956.1, AC063956.2, AC069499.1, AC073130.2, AC098784.1, AC104581.1, AC105009.1, AL135842.1, AL138751.1, AL158839.1,
AL162426.1, AL356135.1, AP001888.1, CH17-184J24.5, CR759815.1, CR847794.1, CT476828.15, CT476828.7, CT476828.8, GU182339.12, GU182339.6, GU182343.5, GU182347.12, GU182352.6, GU182354.3, GU182354.5, GU182358.3, IGHD1-1, IGHD1-14, IGHD1-20, IGHD1-26, IGHD1-7, IGHD1OR15-1A, IGHD1OR15-1B, IGHD2-15,
IGHD2-2, IGHD2-21, IGHD2-8, IGHD3-16, IGHD3-22, IGHD3-3, IGHD3-9, IGHD4-11, IGHD4-17, IGHD4-23, IGHD4-4, IGHD4OR15-4A, IGHD4OR15-4B, IGHD5-12, IGHD5-18, IGHD5-24, IGHD5-5, IGHD5OR15-5A, IGHD5OR15-5B, IGHD6-13, IGHD6-19, IGHD6-25, IGHD6-6, IGHD7-27, IGHVIII-22-2,
MICG, NMTRS-TGA3-1, RP1-66C13.2, RP11-145M9.2, RP11-157B13.10, RP11-324E6.8, RP11-467N20.8, RP4-655C5.7, RP6-166C19.18, RP6-166C19.23, TEX28P1, TEX28P2, TRBD1, TRDD1, TRDD2, TRDD3, USP9YP24, VN1R105P, WI2-1043J20.1, XXBAC-BCX105G6.11, ZNF736P12Y, IGHD2OR15-2A, IGHD2OR15-2B, RP11-395E19.5, CTD-3216D2.4,
ELOCP12, ELOCP6, RP11-1437A8.2, KRT18P53, AL049872.1, LCE3B, AC018902.1, AC015818.6, AC007322.5, TSPY16P, REXO1L9P, CH17-184J24.3, CH17-184J24.4, CH17-220P3.1, CH17-220P3.2, CH17-220P3.3, RP11-453N3.7, RP5-1021I20.7, RP11-434J24.3, RP11-651H2.1, TRBJ2-1, RP11-552E4.4, TSPY18P, TSPY19P, IGKV2-36,
ELOCP35, LL22NC03-102D1.16, TSPY21P, RP11-467N20.11, IGHVII-67-1, RP11-443C10.3, RP11-56L13.6, RP11-163I18.2, AC009121.1, RP11-726G23.6, IGHVIII-26-1, RP11-417P24.1, RP6-166C19.17, RP6-166C19.20, IGHVIII-67-3, IGHV3-65, RP11-147B8.3, AC078974.2, LLNLF-191E4.2, IGHV1-14, RP11-790L1.3, ZYXP1, HSFY7P, HSFY8P, RP11-736K12.1,
AC010518.3, ELOCP13, IGKV2-4, IGHJ2P, RP11-378N18.1, KRTAP9-10P, IGHVII-65-1, RP11-390C19.1, RP11-344N17.2, RP11-726G23.3, CTD-2526L21.2, RP11-75A5.1, IGHV1OR16-2, TAF9P1, TAF9P2, MTND3P20, TSPY25P, RP11-27G13.5, MTCYBP8, OR51A2, CT47A6, IGKV3D-31, RP11-413N13.1, ZNF736P4Y, CH17-60O17.4,
RP11-303G3.10, HSFY6P, IGHV1-68, RP3-433G13.1, AC010655.1, RP11-366N18.5, PRR20FP, RFPL4AP7, PLCE1P1, RFC5P1, RP11-483E23.5, CTHRC1P1, PNPLA4P1, RP11-432M8.4, MTND3P24, IGLV3-17, RPL7AP13, SPRR2C, RP11-539E17.3, RFPL4AP5, RP11-408E5.8, IGKV1OR2-11, IGKV1OR2-9, RP13-77O11.12, DUX4L1

Transcription factor: CPXCR1 (CPX chromosome region candidate 1)
